# protein import into nucleus (GO:0006606)

Organism: Caenorhabditis elegans
Source: WormEnrichr library GO Biological Process AutoRIF
Set type: genes linked to the term through PubMed papers that mention both

Genes (115):
- ubc-22 (UBiquitin Conjugating enzyme)
- mev-1 (Succinate dehydrogenase cytochrome b560 subunit, mitochondrial)
- sir-2.1 (NAD-dependent protein deacetylase sir-2.1)
- stip-1 (Septin and tuftelin-interacting protein 1 homolog;Tuftelin interacting protein N-terminal domain-containing protein)
- ocr-2 (Ion transport domain-containing protein)
- cmk-1 (Calcium/calmodulin-dependent protein kinase type 1)
- zyg-12 (Zygote defective protein 12)
- F48E8.3 (fumarate reductase (NADH))
- cul-4 (Cullin-4)
- mab-3 (Protein male abnormal 3)
- fkb-4 (peptidylprolyl isomerase)
- ctl-1 (Catalase-2)
- lig-4 (DNA ligase IV)
- oga-1 (protein O-GlcNAcase)
- sod-3 (Superoxide dismutase)
- sas-5 (Spindle assembly abnormal protein 5)
- vab-19 (ANK_REP_REGION domain-containing protein)
- odr-1 (guanylate cyclase)
- daf-12 (Nuclear hormone receptor HR3;Nuclear hormone receptor family member daf-12)
- cki-1 (Cyclin-dependent kinase inhibitor 1)
- nhr-80 (Nuclear hormone receptor family member nhr-80)
- nob-1 (Homeobox protein nob-1)
- ego-1 (RNA-directed RNA polymerase)
- daf-16 (Forkhead box protein O)
- asm-3 (Putative sphingomyelin phosphodiesterase asm-3;Sphingomyelin phosphodiesterase)
- ceh-20 (Homeobox protein ceh-20)
- pmk-1 (Mitogen-activated protein kinase pmk-1)
- gsk-3 (Glycogen synthase kinase-3)
- mdh-1 (Malate dehydrogenase, cytoplasmic)
- ins-9 (INSulin related)
- him-10 (Kinetochore protein Nuf2 homolog)
- sdha-2 (Succinate dehydrogenase)
- unc-116 (Kinesin heavy chain)
- psa-3 (Transcriptional coregulator psa-3)
- ooc-5 (Torsin-like protein)
- hsp-1 (Heat shock protein hsp-1)
- ncbp-2 (Nuclear cap-binding protein subunit 2)
- fum-1 (putative fumarate hydratase, mitochondrial)
- oxi-1 (Ubiquitin-protein ligase E3B)
- gas-1 (putative NADH dehydrogenase)
- chn-1 (E3 ubiquitin-protein ligase CHIP)
- cah-1 (Alpha-carbonic anhydrase domain-containing protein;Putative carbonic anhydrase-like protein 1)
- mes-3 (Polycomb protein mes-3)
- nrde-3 (Nuclear RNAi defective-3 protein)
- cdc-6 (Cell division control protein)
- myrf-2 (Myelin regulatory factor homolog 2, N-terminal)
- wts-1 (Serine/threonine-protein kinase WARTS homolog)
- hsp-16.1 (Heat shock protein Hsp-16.1/Hsp-16.11)
- ubc-20 (UBC core domain-containing protein)
- dod-19 (Downstream Of DAF-16 (regulated by DAF-16);GH131_N domain-containing protein;IgGFc_binding domain-containing protein)
- odr-3 (Guanine nucleotide-binding protein alpha-17 subunit)
- dod-3 (Downstream Of DAF-16 (regulated by DAF-16))
- hsd-1 (3beta-hydroxysteroid dehydrogenase/Delta(5)-Delta(4) isomerase 1)
- ogt-1 (UDP-N-acetylglucosamine--peptide N-acetylglucosaminyltransferase;protein O-GlcNAc transferase)
- C30H6.8 (protein-disulfide reductase)
- mes-6 (Polycomb protein mes-6)
- sta-1 (Signal transducer and activator of transcription 1)
- ubc-18 (Ubiquitin-conjugating enzyme E2 ubc-18)
- mes-2 (Histone-lysine N-methyltransferase mes-2)
- gcs-1 (Glutamate--cysteine ligase)
- lbp-8 (Fatty acid-binding protein homolog 8)
- npp-15 (Nuclear pore complex protein 15)
- trx-3 (protein-disulfide reductase)
- his-24 (Histone 24)
- nekl-2 (Serine/threonine-protein kinase nekl-2)
- mdf-1 (uncharacterized protein)
- ins-1 (Insulin-like peptide INSL5)
- unc-84 (Nuclear migration and anchoring protein unc-84)
- rde-4 (DRBM domain-containing protein)
- eak-7 (MTOR-associated protein MEAK7)
- dao-4 (Protein dao-4)
- nhr-49 (NR LBD domain-containing protein;Nuclear hormone receptor family member nhr-49)
- hsp-70 (Heat shock protein 70)
- klc-2 (Kinesin light chain)
- lipl-4 (Lipase lipl-4)
- skn-1 (BZIP domain-containing protein;Protein skinhead-1)
- kin-19 (Casein kinase I isoform alpha)
- unc-83 (KASH domain-containing protein;Nuclear migration protein unc-83)
- daf-2 (Insulin-like receptor subunit beta;Protein kinase domain-containing protein;receptor protein-tyrosine kinase)
- ftt-2 (14-3-3 domain-containing protein;14-3-3-like protein 2)
- bris-1 (SEC7 domain-containing protein)
- cgh-1 (ATP-dependent RNA helicase cgh-1)
- mkk-4 (MAP kinase kinase mkk-4)
- wrm-1 (Armadillo repeat-containing protein wrm-1)
- him-8 (C2H2-type domain-containing protein)
- cah-6 (Carbonic anhydrase)
- lit-1 (Serine/threonine kinase NLK)
- drh-3 (Helicase ATP-binding domain-containing protein)
- mel-28 (Protein mel-28)
- mpk-1 (Mitogen-activated protein kinase mpk-1)
- anc-1 (Calponin-homology (CH) domain-containing protein;KASH domain-containing protein;Nuclear anchorage protein 1)
- hsp-90 (Heat shock protein 90)
- mes-4 (Histone-lysine N-methyltransferase mes-4)
- yap-1 (Yes-associated protein homolog 1)
- age-1 (Phosphatidylinositol 3-kinase age-1)
- pdhk-2 (putative)
- hsf-1 (Heat shock transcription factor hsf-1)
- icl-1 (Malate synthase)
- tank-1 (Poly)
- lbp-5 (Fatty acid-binding protein homolog 5)
- cdt-1 (CDT1 Geminin-binding domain-containing protein)
- egl-4 (cGMP-dependent protein kinase;cGMP-dependent protein kinase egl-4)
- zyg-1 (putative serine/threonine-protein kinase zyg-1)
- ncbp-1 (Nuclear cap-binding protein subunit 1)
- tph-1 (Biopterin-dependent aromatic amino acid hydroxylase family profile domain-containing protein)
- tiar-2 (RRM domain-containing protein)
- atf-4 (Transcription factor atf-4 homolog)
- lin-45 (Raf homolog serine/threonine-protein kinase)
- hsp-16.2 (Heat shock protein hsp-16.2;SHSP domain-containing protein)
- air-2 (Aurora/IPL1-related protein kinase 2)
- atfs-1 (Stress activated transcription factor atfs-1)
- myrf-1 (Myelin regulatory factor homolog 1, N-terminal)
- daf-11 (Receptor-type guanylate cyclase daf-11;guanylate cyclase)
- pop-1 (Protein pop-1)
- daf-18 (Phosphatidylinositol 3,4,5-trisphosphate 3-phosphatase and dual-specificity protein phosphatase daf-18)
